microRNA set: cholesterol transfer activity (GO:0120020)
Species: Mus musculus
Database: miEAA, GO Annotations indirect mature

microRNAs (48):
- mmu-miR-142a-5p
- mmu-miR-26a-5p
- mmu-miR-362-5p
- mmu-miR-340-5p
- mmu-miR-466e-3p
- mmu-let-7b-5p
- mmu-miR-1981-5p
- mmu-miR-301b-3p
- mmu-miR-669m-3p
- mmu-miR-466e-5p
- mmu-miR-1298-5p
- mmu-miR-19b-3p
- mmu-miR-467g
- mmu-miR-33-3p
- mmu-miR-1198-5p
- mmu-miR-539-3p
- mmu-miR-466a-5p
- mmu-miR-466p-5p
- mmu-miR-669f-3p
- mmu-miR-15a-5p
- mmu-miR-466k
- mmu-miR-466l-5p
- mmu-miR-467f
- mmu-miR-223-3p
- mmu-miR-9-5p
- mmu-miR-758-3p
- mmu-miR-205-5p
- mmu-miR-33-5p
- mmu-miR-7b-5p
- mmu-miR-297b-3p
- mmu-miR-466i-5p
- mmu-miR-669b-5p
- mmu-miR-122-5p
- mmu-miR-136-5p
- mmu-miR-381-3p
- mmu-miR-466d-3p
- mmu-miR-425-5p
- mmu-miR-144-3p
- mmu-miR-1971
- mmu-miR-17-5p
- mmu-miR-466d-5p
- mmu-miR-1187
- mmu-miR-511-3p
- mmu-miR-466a-3p
- mmu-miR-24-3p
- mmu-miR-188-5p
- mmu-miR-466n-3p
- mmu-miR-149-5p
